Organism: Mus musculus
Source: Gene Ontology annotations
Aspect: biological process
Evidence codes: IBA biological aspect of ancestor; IDA direct assay; IEA electronic annotation; IGI genetic interaction; IMP mutant phenotype; ISO sequence orthology; ISS sequence or structural similarity

Genes annotated directly (5):
- Rab1a (RAB1A, member RAS oncogene family): involved in, ISS; IEA; ISO
- Cdk16 (cyclin dependent kinase 16): involved in, IMP PMID:16461345
- Ghsr: acts upstream of or within, IGI with Ghrl PMID:15070777
- Ghrh: acts upstream of or within, IDA PMID:15070777; IMP (occurs in serum) PMID:15985453; IMP PMID:9348175; ISO | involved in, IBA
- Cacna1c (calcium channel, voltage-dependent, L type, alpha 1C subunit): acts upstream of or within, IDA PMID:1385406

GO term: growth hormone secretion
The regulated release of growth hormone from secretory granules into the blood.
Identifier: GO:0030252
Synonyms: somatotropin secretion
Parent terms: is a peptide hormone secretion
